# PMC10975450__F2

Organism: Homo sapiens
Source: Harmonizome dataset PFOCR Pathway Figure Associations 2024
Set type: pathway
Association: protein-pathway associations extracted from figures in published literature
Measurement: association by literature curation

Signaling pathway molecular mechanisms: Several signaling pathways play a major role in tissue development and thus in PSC differentiation, specifically into cardiac tissue (Pathway Figure Optical Character Recognition, )

Genes (31):
APC, CTNNB1, DHH, F3, FOXO1, FOXO3, GLI1, GLI2, GLI3, IGF2, IHH, IRS1, IRS2, LATS1, LATS2, LRP5, LRP6, MTOR, NODAL, PTCH1, PTCH2, SAV1, SHC1, SHH, SMAD1,
SMAD2, SMAD3, SMAD4, SMAD5, SMAD7, SMO

Study: PMC10975450
Link: https://pfocr.wikipathways.org/figures/PMC10975450__F2.html
